Organism: Homo sapiens
Source: ChEA3 tissue library, other lower GI
Content: genes co-expressed with the factor in samples of this tissue

Co-expressed genes (300):
PGGT1B, ZNF140, HYCC2, ZNF845, WDR89, TMF1, RMDN2, PEX1, CREB1, INO80D, ZNF28, ROCK1, ZNF721, ANKRD18EP, ZNF137P, DNAJB14, ZNF256, RBM12B, ZNF816, MIER3, ALG10B, ZNF322, DPY19L4, WRN, PFN1P2,
BCLAF3, ZNF736, TLCD4-RWDD3, KLRA1P, ANKRD6, C2orf69, C21orf91, RASGRP1, PAXBP1, ARHGAP42, HNRNPU, RP5-1021I20.4, B4GALT6, IFT70A, ARK2N, NPM1P37, SHLD2, OBI1, ZNF761, CBR4, CCSAP, RP11-1023L17.1, SNX16, ZDHHC20, TTBK2,
MFAP3, DENND6A, EPB41L5, CSNK1A1, PUS7L, MOB1A, RNF2, ZNF780B, ZNF614, RRN3P1, ZNF441, METTL15, IMPA1, ALG1L2, LDHAL6FP, CEPT1, ZNF41, ZNF141, KLRC4-KLRK1, FAM149B1, XX-CR54.1, MTERF1, ZBTB44, ZNF808, ZNF468,
ZNF493, MOSMO, STXBP4, RBAK, UHRF2, ZNF823, IFT70B, ATP5F1AP10, NPIPB9, ZNF702P, PARP8, ZNF518A, RAB11FIP2, ZNF17, THAP9, ADCY10P1, ZNF525, OSGEPL1, CTD-2331H12.8, TAF1A, STX6, ANKRD20A19P, MORC3, GRPEL2, TMEM167A,
ZNF699, TAOK1, SLC35A3, LNX1, API5, LL22NC03-80A10.6, CTDSPL2, GABPA, C3orf38, RCAN3, DONSON, PTEN, ALG10, ERCC8, VDAC1P8, TMEM260, ZNF718, ZNF107, ERI1, SMURF2, ERI2, MTAP, ANKEF1, MCM9, PLGLB1,
KANSL1L, ZNF23, UTS2B, EIF2AK3, RPRD1A, AP5M1, SYNJ2BP, ZNF33A, ATOSA, RNF14, ZNF180, DCUN1D1, SLC25A24, OR2C3, FPGT, HERC5, SNX18P3, BMS1P22, PDE6C, LCORL, CUL5, ACVR2A, ZNF404, ORC2, ZNRF2,
ZNF75D, ARAP2, ZKSCAN7, RP11-814E24.3, MIER1, ARHGAP11B, SNX14, TAS2R20, CH17-64J14.4, CTD-2083E4.5, RPS6KB1, ZNF417, RAB40A, RP11-271K11.5, ZNF654, ZNF549, RP11-504P24.3, ZNF700, ADSS2, ANGEL2, TM4SF18, NAB1, MAP3K2, RAB18, FBXO25,
ORC3, ZNF181, ZFP90, ZDHHC21, LCOR, KLHL28, NPAP1, RP5-1173I20.1, GPATCH2L, RAD50, EFCAB13, STXBP5, ZNF595, TRNT1, AEBP2, GALNT7, ZNF92, ZNF782, HDX, CCNC, G2E3, AASDHPPT, AGGF1, GUSBP1, ZNF267,
ZNF780A, MFAP3L, SMG1P2, ZBED5, SLC38A6, RMP64, ZBTB41, ZNF613, CCDC91, SPPL2A, STX17, USP31, ADO, CASD1, INTS2, UBE3A, MMAA, SEC22B, TMOD3, RP11-64D22.1, KLHL8, UBA6, ZNF883, ZNF254, PLA2R1,
FAM47E, LRRC40, ZNF470, CTD-2062F14.2, TEX21P, MAP3K1, CPEB2, TRIM23, PIAS2, ZNF12, SUCLA2, CARF, MIS12, RP11-160C18.2, THUMPD3, BMS1P10, BRWD3, CPEB3, BEND3, SMC6, ZNF484, RBM26, ZCCHC7, LHX4, RGPD6,
TPTE2P2, SPIN4, CASP8AP2, CACNB4, CHML, UBE2Q2, P2RY1, ZNF197, ZNF816-ZNF321P, SYT16, CC2D2B, CHUK, TAS2R14, ZNF44, GNPNAT1, ROCK1P1, ATAD2B, HCFC2, SMIM15, MBTD1, ZNF420, CTB-16J4.1, ZNF33B, GNRHR, PHF20L1,
LRIG2, HAUS6, ITFG1, STXBP3, STK31, ZNF717, ZSCAN20, GGNBP1, SHQ1, PTAR1, VPS54, ZBTB1, NANP, STAT4, PPM1A, ZNF443, ZNF649, DDX6, ELMOD2, ZFP3, TMEM168, RP11-266K4.1, ATF2, AGPS, RNF138

Transcription factor: ZNF564 (zinc finger protein 564)
